# HA7-RCC

Organism: Homo sapiens
Source: Harmonizome dataset Sanger Dependency Map Cancer Cell Line Proteomics
Set type: cell line
Association: gene-cell line associations by differential expression of genes across cell lines
Measurement: protein expression by mass spectrometry

cell line derived from kidney (Catalogue of Somatic Mutations In Cancer)

Higher abundance (99):
ADGRG1 AKAP9 AKR1B1 AKR1C3 ALDH1A1 ANAPC5 ANXA4 BAG3 C11orf16 CALHM2 CCDC127 CD70 CDK9 CRIPT CRYZ CTSZ CUEDC2 DNM2 DNM3 DUSP12 EFHD2 EFR3A EIF6 EPDR1 EPS15
EPS8L2 ERBB2 F2 FAM117B FLNC FTL G6PD GLS GPATCH3 GPATCH8 HBB HSPB8 IFT20 IGF2R IL18R1 INPP4A INTS1 ITM2B JAK1 LACTB2 LYSMD2 OAS2 OAS3 OGFOD1 PADI3
PARD3 PAWR PDXK PEX1 PEX6 PFKP PI4KA PLCB4 PLEKHA2 PMM2 POLR3C POP1 PPME1 PPP1R10 PPP1R11 PRKAR1B PRKRIP1 PSAP PTGR1 QPRT RAB27A RAC1 RIOK2 RIPK2 RPS24
RPS6KA1 SDE2 SDF2 SETX SH3GL1 SIRAL1 SIRPA SNX3 SPATS2L SQSTM1 SRXN1 STAT1 STAU1 SYTL2 TEX14 TJP3 TRIO TXNRD1 UBA6 UGDH UXS1 VPS37C WDHD1 WDR27

Lower abundance (98):
- UBE3C (ubiquitin protein ligase E3C)
- SMC1A (structural maintenance of chromosomes 1A)
- CMC1 (C-X9-C motif containing 1)
- MBLAC2 (metallo-beta-lactamase domain containing 2)
- WARS2 (tryptophanyl tRNA synthetase 2, mitochondrial)
- SF3B2 (splicing factor 3b subunit 2)
- MED18 (mediator complex subunit 18)
- LOC105371061
- RPP38 (ribonuclease P/MRP subunit p38)
- ZC3H11A (zinc finger CCCH-type containing 11A)
- GRPEL2 (GrpE like 2, mitochondrial)
- STRIP1 (striatin interacting protein 1)
- NOLC1 (nucleolar and coiled-body phosphoprotein 1)
- PABPN1 (poly(A) binding protein nuclear 1)
- PTBP2 (polypyrimidine tract binding protein 2)
- DAD1 (defender against cell death 1)
- CHD4 (chromodomain helicase DNA binding protein 4)
- VPS13A (vacuolar protein sorting 13 homolog A)
- TRIM72 (tripartite motif containing 72)
- UNG (uracil DNA glycosylase)
- MAX (MYC associated transcriptional regulator X)
- MEAF6 (MYST/Esa1 associated factor 6)
- APPL1 (adaptor protein, phosphotyrosine interacting with PH domain and leucine zipper 1)
- DPYD (dihydropyrimidine dehydrogenase)
- KNSTRN (kinetochore localized astrin (SPAG5) binding protein)
- DHX8 (DEAH-box helicase 8)
- MED6 (mediator complex subunit 6)
- POLR2G (RNA polymerase II subunit G)
- GPAA1 (glycosylphosphatidylinositol anchor attachment 1)
- TAF4 (TATA-box binding protein associated factor 4)
- NUMA1 (nuclear mitotic apparatus protein 1)
- WDR33 (WD repeat domain 33)
- SMG5 (SMG5 nonsense mediated mRNA decay factor)
- IRF2BP1 (interferon regulatory factor 2 binding protein 1)
- DNAAF5 (dynein axonemal assembly factor 5)
- THOC5 (THO complex subunit 5)
- LOC105378759
- SMARCC1 (SWI/SNF related BAF chromatin remodeling complex subunit C1)
- RAB1B (RAB1B, member RAS oncogene family)
- NCAPD3 (non-SMC condensin II complex subunit D3)
- RBM45 (RNA binding motif protein 45)
- DNTTIP1 (deoxynucleotidyltransferase terminal interacting protein 1)
- SF3B6 (splicing factor 3b subunit 6)
- PDXP (pyridoxal phosphatase)
- EML2 (EMAP like 2)
- PEX13 (peroxisomal biogenesis factor 13)
- TOP2A (DNA topoisomerase II alpha)
- CDC73 (cell division cycle 73)
- SREK1 (splicing regulatory glutamic acid and lysine rich protein 1)
- KMT2D (lysine methyltransferase 2D)
- MGAT2 (alpha-1,6-mannosyl-glycoprotein 2-beta-N-acetylglucosaminyltransferase)
- MIEF1 (mitochondrial elongation factor 1)
- KIF2C (kinesin family member 2C)
- HLTF (helicase like transcription factor)
- KIF22 (kinesin family member 22)
- PWP2 (PWP2 small subunit processome component)
- BTAF1 (B-TFIID TATA-box binding protein associated factor 1)
- RBM10 (RNA binding motif protein 10)
- SPEN (spen family transcriptional repressor)
- EIF4A3 (eukaryotic translation initiation factor 4A3)
- SHROOM3 (shroom family member 3)
- SNRPD3 (small nuclear ribonucleoprotein D3 polypeptide)
- SPAG5 (sperm associated antigen 5)
- RSPRY1 (ring finger and SPRY domain containing 1)
- SNRPE (small nuclear ribonucleoprotein polypeptide E)
- SRSF7 (serine and arginine rich splicing factor 7)
- CCNK (cyclin K)
- ARFGEF2 (ARF guanine nucleotide exchange factor 2)
- NOL4L (nucleolar protein 4 like)
- ALDH6A1 (aldehyde dehydrogenase 6 family member A1)
- COG1 (component of oligomeric golgi complex 1)
- IK (IK cytokine)
- GGA1 (golgi associated, gamma adaptin ear containing, ARF binding protein 1)
- C19orf12 (chromosome 19 open reading frame 12)
- LOXL2 (lysyl oxidase like 2)
- GMPR2 (guanosine monophosphate reductase 2)
- CEP97 (centrosomal protein 97)
- POLR2A (RNA polymerase II subunit A)
- ZNF24 (zinc finger protein 24)
- SF3B3 (splicing factor 3b subunit 3)
- NCOR1 (nuclear receptor corepressor 1)
- SPOUT1 (SPOUT domain containing methyltransferase 1)
- MORC2 (MORC family CW-type zinc finger 2)
- SMU1 (SMU1 DNA replication regulator and spliceosomal factor)
- POLG (DNA polymerase gamma, catalytic subunit)
- DPY19L1 (dpy-19 like C-mannosyltransferase 1)
- SF3B1 (splicing factor 3b subunit 1)
- MCEE (methylmalonyl-CoA epimerase)
- GGA3 (golgi associated, gamma adaptin ear containing, ARF binding protein 3)
- FKRP (fukutin related protein)
- SMC3 (structural maintenance of chromosomes 3)
- PRPF40A (pre-mRNA processing factor 40A)
- MALSU1 (mitochondrial assembly of ribosomal large subunit 1)
- SMPD4 (sphingomyelin phosphodiesterase 4)
- TRAPPC12 (trafficking protein particle complex subunit 12)
- LOC105375028 (uncharacterized LOC105375028)
- WDR44 (WD repeat domain 44)
- CDNF (cerebral dopamine neurotrophic factor)

Link: https://cellmodelpassports.sanger.ac.uk/passports/SIDM00188
